# Chronic bronchitis

Organism: Homo sapiens
Source: Human Phenotype Ontology gene annotations

Chronic inflammation of the bronchi.

Genes with this phenotype in their diseases (30):
- ALMS1 (ALMS1 centrosome and basal body associated protein): Alström syndrome (ORPHA:64, frequent)
- CARMIL2 (capping protein regulator and myosin 1 linker 2): severe combined immunodeficiency due to CARMIL2 deficiency (OMIM:618131, 1/6)
- CCDC39 (coiled-coil domain 39 molecular ruler complex subunit): primary ciliary dyskinesia 14 (OMIM:613807, 9/9)
- CCDC40 (coiled-coil domain 40 molecular ruler complex subunit): primary ciliary dyskinesia 15 (OMIM:613808, 35/35)
- CFAP298 (cilia and flagella associated protein 298): primary ciliary dyskinesia 26 (OMIM:615500)
- CFTR (CF transmembrane conductance regulator): bronchiectasis with or without elevated sweat chloride 1 (OMIM:211400)
- DNAAF11 (dynein axonemal assembly factor 11): primary ciliary dyskinesia 19 (OMIM:614935, 5/6)
- DNAAF4 (dynein axonemal assembly factor 4): primary ciliary dyskinesia 25 (OMIM:615482, 1/12)
- DNAAF5 (dynein axonemal assembly factor 5): primary ciliary dyskinesia 18 (OMIM:614874, 3/9)
- DNAH7 (dynein axonemal heavy chain 7): ciliary dyskinesia, primary, 50 (OMIM:620356, 4/4)
- DNMT3B (DNA methyltransferase 3 beta): immunodeficiency-centromeric instability-facial anomalies syndrome 1 (OMIM:242860)
- DRC2 (dynein regulatory complex subunit 2): primary ciliary dyskinesia 27 (OMIM:615504)
- GUSB (glucuronidase beta): mucopolysaccharidosis type 7 (OMIM:253220, 7/29)
- HYDIN (HYDIN axonemal central pair apparatus protein): primary ciliary dyskinesia 5 (OMIM:608647, 9/9)
- IFT140 (intraflagellar transport 140): Cranioectodermal dysplasia 5 (OMIM:621180, 2/2)
- IFT54 (intraflagellar transport 54): Senior-Loken syndrome 9 (OMIM:616629, 2/8)
- ODAD2 (outer dynein arm docking complex subunit 2): primary ciliary dyskinesia 23 (OMIM:615451, 7/12)
- ODAD3 (outer dynein arm docking complex subunit 3): primary ciliary dyskinesia 30 (OMIM:616037, 1/5)
- POLD1 (DNA polymerase delta 1, catalytic subunit): immunodeficiency 120 (OMIM:620836, 1/1)
- RAC2 (Rac family small GTPase 2): immunodeficiency 73b with defective neutrophil chemotaxis and lymphopenia (OMIM:618986, 1/1)
- RSPH4A (radial spoke head component 4A): primary ciliary dyskinesia 11 (OMIM:612649, 3/12)
- SCNN1A (sodium channel epithelial 1 subunit alpha): bronchiectasis with or without elevated sweat chloride 2 (OMIM:613021)
- SCNN1B (sodium channel epithelial 1 subunit beta): bronchiectasis with or without elevated sweat chloride 1 (OMIM:211400)
- SCNN1G (sodium channel epithelial 1 subunit gamma): bronchiectasis 3 (OMIM:613071)
- SERPINA1 (serpin family A member 1): alpha 1-antitrypsin deficiency (OMIM:613490, 7/129)
- SPAG1 (sperm associated antigen 1): primary ciliary dyskinesia 28 (OMIM:615505)
- TAP2 (transporter 2, ATP binding cassette subfamily B member): MHC CLASS I DEFICIENCY 2 (OMIM:620813, 3/3)
- UBAP2L (ubiquitin associated protein 2 like): neurodevelopmental disorder with impaired language, behavioral abnormalities, and dysmorphic facies (OMIM:620494, 2/2)
- ZBTB24 (zinc finger and BTB domain containing 24): immunodeficiency-centromeric instability-facial anomalies syndrome 2 (OMIM:614069)
- ZMYND10 (zinc finger MYND-type containing 10): primary ciliary dyskinesia 22 (OMIM:615444)

Identifier: HP:0004469
Parent terms: is a Bronchitis
